Organism: Homo sapiens
Source: ChEA3 tissue library, muscle
Content: genes co-expressed with the factor in samples of this tissue

Co-expressed genes (300):
FASTK MAF1 FXYD1 TLE5 SIRT3 ZNF784 GTPBP6 ATP5F1D MACROD1 SDR39U1 ENDOG MRPS24 MAP2K7 CPTP SPSB3 C6orf136 DYNLL2 NDUFV1 TMEM143 ZNF358 COX6A2 RSAD1 ZNF865 MRPL38 SLC25A11
MDH2 PTGES2 SCN1B RILP NUDT8 PTP4A3 CRAT TLE2 CTDNEP1 UCKL1 SMDT1 ACADS NDUFS2 NOL3 ARX GAMT FOXO4 TAFAZZIN DVL1 S100A1 DBNDD2 MAP3K10 BAG1 PPP1R1A DMTN
COX5A NDUFB10 ECH1 CHCHD10 ZNF524 SH2B2 HDAC11 DEXI ACADVL REPIN1 HEXD TCF15 MOB2 ARAF DECR2 DENND4B UBAC1 NPEPL1 ALKBH7 EEF1A2 PLPP7 PPM1J ATG4D QDPR GOT2
CYC1 HSF1 ZNF672 FAM50B CACNG6 SNRNP25 GSTM4 LDHD PGP MRPL34 NDUFS3 CNKSR1 IMPA2 FITM1 COQ9 DHPS CLYBL PNMT TBX1 FBXW4 DNAJC4 ESRRA AURKAIP1 RPP25L LSM10
NDUFS8 GPT SLC2A4RG HADH ASB12 LRRC20 TBC1D17 STBD1 ST3GAL3 ASB10 ACO2 ECSIT CBX7 PLAAT1 RNF10 GPIHBP1 NLRX1 PMVK MIB2 MRPL41 LBX1 ACAD8 CUEDC1 PANK4 FRS3
ECI1 MTARC2 NATD1 D2HGDH IDH3B PDK2 IDH2 PMF1 ACOT2 LRRC14B HSD17B8 ZNF853 ADSS1 VPS4A STK25 MAOB ALDH4A1 BCKDHA MT-ND3 ACHE LMO1 DCXR SDHA SAMM50 AIMP2
SHISA4 FUZ SCN4B ORAI1 POLR3GL PPP1R16A CCDC28B PROB1 CUEDC2 COQ10A DUSP26 CARM1 EMC6 NT5M TACO1 MESP1 DCAF11 ILRUN FBRSL1 PHYH THRA ANKRD9 PEX5 MPND PWWP2B
MCRIP2 COX4I2 C3orf18 HAGH CCDC69 ECHS1 FHOD1 RAMP1 RTN2 MECR GOT1 HIGD1B MRPL2 ACTR1B ATPAF1 UBL7 TMEM11 MYPOP TMOD4 KLHDC3 PTGES3L DYRK1B TMEM201 STARD10 SLC6A8
C19orf47 NDUFB11 NDUFB7 KCTD2 WDR62 SEMA6C TMEM52 MTFR1L PGAM2 FBP2 WDTC1 FAM89B KLHL38 UQCRFS1 MED24 HOXC9 ZNF579 UBL4A ENGASE NGRN TECR IPO13 ZNF511 SYPL2 DNAJB6
DUSP29 RP11-64B16.2 NDUFA8 PRICKLE3 PRSS56 HCFC1R1 TESK1 C16orf86 CKMT2 USP2 SLC29A2 PPP1R3F NDUFA10 ZNF76 KCNA7 C11orf71 ANK1 ZER1 SH2B1 KEAP1 PERM1 TRIM54 CA4 FOXRED1 IDH3G
SOX18 MRPL16 CACNG1 PDE4A SLC35A4 FBXW5 CLTB KANK3 TRIM7 LIN7B MRPL12 PSMF1 MYADML2 UQCRC1 HSPB6 METTL25B DGAT1 POLR2J BTBD6 MYOZ3 TCAP LSM14B NKAIN1 PLCD3 RGL2
UBXN1 GYS1 SHARPIN DUSP13B UCK1 GRK2 SPATA2 PREB EEFSEC NEURL1 CLUH GSTK1 ARL2 SBK1 TEF CCDC106 SSU72 ZNF787 TUSC2 TUBA8 HIRIP3 TAF6L TMEM205 MEF2D EIF2B5

Transcription factor: USF2 (upstream transcription factor 2, c-fos interacting)
